Breast_Turashvili07_326genes
Homo sapiens, GeneSigDB

Differentially expressed probe sets between ductal carcinoma (Tduc) and normal ductal (D) cells found by both rank products and pairwise analysis.

Tissue: Breast
Study organism: Human
Platform: affy_U133Plus2
Source paper: PMID 17389037, Tab21

Genes (253):
5S_RRNA, AC051642.1, AC068587.3, AC131025.8, ACTA2, ACTG2, ADAMTS5, AK5, ALG13, AMY1C, ANKRD18A, ANPEP, ANXA1, APOD, ARMCX4, ASPN, ATF3, ATP10D, ATP1A2, BBOX1, BCOR, BHLHE41, CAV2, CCL28, CD44,
CD59, CDC14B, CDH3, CENPF, CFAP70, CFD, CFI, CHI3L1, CHIC2, CHL1, CKS2, CLDN11, CLDN8, CLHC1, CMTM8, CMYA5, CNN1, CNTNAP3B, COL10A1, COL11A1, COL17A1, COL1A1, COL1A2, COL3A1, COL4A1,
COL5A2, CP, CR786580.1, CRYAB, CTB-89H12.4, CTC-228N24.3, CTSV, CX3CL1, CYB5R2, CYP4X1, DCLK1, DDX60, DEPP1, DLG5, DNAAF9, DNAJC21, DRC11, DSC3, DSG3, DST, DTL, DUSP1, ECRG4, EDEM3, EDN3,
EGFR, EGR1, EHF, EIF2AK1, ELF3, ELF5, ENOSF1, ENTREP1, EPB41L3, ERRFI1, FAM110C, FBN1, FBXO32, FHOD3, FN1, FOS, FOSB, FOXP1, FSIP1, FZD7, GABARAPL3, GABRE, GABRP, GATM, GDPD1,
GPC3, GPM6B, GRAMD2B, HMGCS2, HOTAIRM1, HOXA3, ID4, IGHA1, ITGB4, ITGB8, ITPR2, JCHAIN, JUP, KBTBD6, KCNC4, KIAA1217, KIF27, KIT, KLK7, KPNA4, KRT14, KRT15, KRT16, KRT23, KRT5,
KRT6B, KRT7, LAMA3, LAMB3, LAMC2, LIN37, LRRC15, LRRK1, LTF, LUM, MAFF, MAMDC2, MAOB, MAP2, MAP3K1, MBTPS2, MET, MGP, MGST1, MID1, MIR101-1, MIR205, MMP7, MRPL3, MRPS25,
MUCL1, MYBPC1, MYH11, MYLK, NCOA7, NDRG2, NFIB, OPRPN, OXTR, PALMD, PAPLN, PDLIM3, PDZK1, PDZK1IP1, PER1, PI15, PIGR, PKP4, PLEKHH2, PLEKHS1, PNP, POSTN, PSME4, PTN, PTPN21,
PTX3, RAB27A, RAPGEF2, RARRES1, RASA1, RBPMS, RCAN1, RET, RHOQ, RND3, RNFT1, RP1-170O19.21, RP11-432B6.3, RRAD, RRP15, SAA1, SAMD5, SBSPON, SCGB1D2, SCGB2A2, SCN4B, SEC14L1, SERPINA1, SF1, SFRP1,
SFRP2, SGO2, SHISA2, SLC18B1, SLC25A37, SOCS5, SOD2, SORBS2, SOX9, SPIN3, SPRED1, ST3GAL6, STEAP3, SULF1, SYNM, SYNPO2, TAC1, TAGLN, TCIM, TF, TFAP2B, TFPI2, TGFA, TIA1, TLR7,
TM4SF1, TNC, TNFRSF10B, TOP2A, TRAPPC11, TRIM2, TRIM29, TRIP6, TSHZ2, TTC6, TUBB2B, TVP23C, TXNDC9, UBE2D1, ULK4, UNC5B, USP31, VCAN, VTCN1, XXBAC-B461K10.4, YBX3, ZDHHC3, ZNF204P, ZNF462, ZNF542P,
ZNF571, ZNF667, ZNF83
